Gene list: spinal cord
Species: Homo sapiens
Database: Harmonizome dataset TISSUES Curated Tissue Protein Expression Evidence Scores
Description: The cord of nervous tissue that extends from the brain lengthwise along the back in the vertebral canal, gives off the pairs of spinal nerves, carries impulses to and from the brain, and serves as a center for initiating and coordinating many reflex acts. (BRENDA Tissue and Enzyme Source Ontology, BTO_0001279)
Set type: tissue
Association: protein-tissue associations by integrating evidence from manual literature curation
Measurement: association by literature curation

Genes (328):
AIF1 KNG1 IFI44L CEP83 NXPE3 ORM2 IGFBP2 UBE2F TF SCN9A METTL16 HM13 CSNK1G3 SPG11 SLC12A1 DNM2 CD164 UTS2 MTMR10 RAX CFI CCDC25 CWF19L1 APH1B MMD2
MOB3B NT5DC2 ZNF124 TMEM102 OGA CEP85 CX3CL1 APP MAPKAP1 CFH HOXD10 PHF20 HOOK3 CAPN2 APOH HECTD4 THYN1 CLDND1 VCPKMT AIPL1 MAK SETX ZIC4 APOD RBP3
SLC5A7 METTL2B CHAT SEZ6 KCNMA1 SCN11A IKBKG CD14 SCN10A DNAJB14 PTPRF SDF2 PRRC1 NPFFR2 DXO PPP1R3B TMED1 CHD6 VCAN RANBP9 GALNT14 ZNF605 TYW5 ECEL1 CDKN3
TMEM145 RSPO4 ZNF528 SNAP47 SCG3 DPYSL5 GPM6B PKM ANO2 RFX4 TNFRSF19 CDHR1 ZCCHC17 PMP22 APOBEC3H KAZN ATP5F1A TRIM6 VCP SGK1 EEF2K PRDM2 AACS DDX56 PGAM5
STRBP SERPINA7 IGHA1 ZNF195 PGBD5 IPPK FGF9 TP53 DENND4A SERPINF1 FAM234A MIA2 HOXD9 CDK15 VTI1B TMEM222 PTGDS C4A RTBDN TNC SLC4A11 SRRM4 PTBP2 NRL IGFBP3
CPED1 YOD1 BAP1 WDR62 UQCC6 PROM1 TNR STAG2 HNRNPA2B1 DCD DAG1 ORM1 SACS HAUS7 IGF2 TRPV1 ZNF660 C4B SAP30L CXCL11 CP CENPU SPRED1 RIN1 TRIM6-TRIM34
GSG1 PACC1 GPM6A DDX1 F2 MAP4K4 PALS1 TRIM24 DNAJC10 PCSK1N CALCB NCS1 NBL1 CDK5RAP1 TTR MON2 MACIR VEGFC OGN NEU4 SYTL4 AHSG TRIM34 ZGRF1 YTHDF3
IGFBP6 MOBP AHCTF1 KIF13A DAAM2 YY1AP1 TXLNA XPO5 KIF4A FRMD5 NUDT6 HP GPBP1 AMOTL2 AFG1L CLDN11 BLTP2 SPTBN5 CIZ1 RIC3 MACROH2A1 KANK4 SERPING1 MTDH APLP1
MAN2B2 NDEL1 GLIPR1 LRRN2 OGT CHGA BCL2L13 APRT SPC24 ATP6V0A2 NBPF12 TRIM47 KIF6 BCAN CARD9 FAHD1 HYOU1 UBE2Z RIN2 CTPS2 APOC3 GBP2 LUZP2 A1BG DNAJB11
MYH9 CCRL2 CAMSAP3 TGFBR2 CDK13 MPZ SLC2A12 POC1A APOE TXNRD1 GPAM NBPF11 RNF180 MOAP1 PIGQ PATL1 CST3 APH1A UNC119 ABCG4 SLC6A5 ELAVL2 PHAX CLU SPRED2
PRMT1 SERPINA1 POU5F1B TPD52L2 AFM ANGPTL7 SLC46A1 DPP9 ARPP19 PRRG3 DKK3 SOX21 EPB41L5 ASIC1 UBAC1 PLP1 HIF1A TRIM29 PGM1 ZNF74 ABCC6 AHNAK2 SPARCL1 NLRP11 NDUFB9
AMOT STXBP6 NPFFR1 CACNB4 CNTNAP3B NOS2 CELF3 ZFYVE16 ATG16L2 SEZ6L2 CAMKV USP37 TTC41P EGLN3 JKAMP CCL2 SERPINC1 PRRG1 PDCD4 RNF13 PCLAF HPX C19orf47 NR2E3 RNF19A
CD44 GBP4 PRKAG1 FABP12 PIEZO2 CCDC28B UBR7 DCLRE1B VASH1 KCNK18 TBC1D24 RELT KIAA1549L NEMF ASCC1 NIPA1 GAPDH NCOA7 GALNT15 LRG1 CUEDC2 KHSRP GEMIN7 PFN2 TRAF4
CXCR3 RPL8 CHRDL1
